# MYF6 (myogenic factor 6)

Organism: Homo sapiens
Source: ChEA3 tissue library, innate immunity
Content: genes co-expressed with the factor in samples of this tissue

Co-expressed genes (300):
DCT, CCDC140, DOK5, FRAS1, NXPH1, ASIC2, CUBN, DYNC2H1, RGS7BP, STK32B, APOLD1, MYH15, ABCA8, NALF1, SYNM, SLC7A3, CDC42BPA, BEX3, GPRASP1, STK33, GPRC5B, NAP1L2, UCHL1, DRAXIN, DLGAP1,
INSYN2A, SLC2A10, TMEM132D, AMOTL1, RP11-325K19.2, SCG3, DYNC1H1, FRRS1L, PCDH7, DAB1, MRFAP1, PRKAB2, TBX10, TSPYL4, ENPEP, GFPT1, TTLL7, YES1, RERGL, AXIN2, GPRASP2, RPRM, ZEB1, PTPRN, TJP1,
BACE2, RUFY3, FAT1, ACSS3, CALB1, ZFHX4, PIPOX, CNTNAP2, CAP2, CLCN3, TRIM9, FGFR1, AP3B2, FLNC, WWTR1, C22orf46P, PRTFDC1, ABI2, MYH10, SLC22A23, FBXO11, MAP1B, RNF182, DENND2A, THBS4,
IL17D, SCG2, CFDP1, CAMK2D, GABRG2, TCEAL7, GABRB3, PABPC5, CPS1, LAPTM4B, NRCAM, MYH7, HACD3, CDR1, TENM4, SALL2, PLS3, LARP6, HNRNPA2B1, ATAD1, ZNF334, PLCB1, CLIP3, NTRK3, MPDZ,
NCKAP1, KLHL4, PTPN11, FKBP9, DYNC1LI2, MDK, BICD1, WASF3, DST, PTPRU, C14orf132, KLC1, NES, SNAP25, SEMA6D, PNMA2, MAGI2, CDH4, USP22, SPTBN1, PSIP1, CCDC102B, NMNAT2, CBY1, MTND1P28,
KALRN, GABRA1, SLC1A2, NINL, MARK1, SMARCA1, NAPB, MSL1, CADM1, NOS1AP, SEC63, ZMAT3, LRRTM1, CNTN4, NLGN4Y, PCDHA11, SLC8A3, KIF5C, PAX3, SMARCC2, PTK2, CPLX2, DPYSL4, GSK3B, PNMA8A,
MLLT11, NLGN4X, SEC61A2, IGF2BP2, PPP1CB, KIF1A, PCDHA6, ADCY5, ANTXR1, ENOX1, WNK3, DBN1, TSPAN6, YAP1, MATR3, KCNT2, HMGN1, SH3BP4, ARMCX4, UBE2H, MAP4, TCAF1, CTTN, TP53BP1, RCN1,
SMIM10L2A, MAP9, AL031664.1, ZNF532, SYT11, KAZN, ATRX, UNC5C, CACNG4, PCDHB5, ZFYVE9, SMIM10L2B, CRMP1, CEBPG, AP2B1, CACNA1C, LZTS1, PREPL, PCDHB2, ARL10, DHX40, MYEF2, SCRN1, DZIP1, KDM1A,
LSM14A, UNC13A, FBXL2, VAPB, TUBA1A, CASTOR3P, FAM171B, MID1, MAP2, KIAA1549, CADPS, CALY, RSF1, NUAK1, SH3BGRL2, PNMA1, MAGEF1, SEMA6A, CSMD2, SLC6A17, MEX3A, ST8SIA1, HEPH, EN2, EXTL3,
NDFIP1, PREX2, PEG3, PROM1, INHBB, HSDL1, ZNF423, FREM1, PHF14, MAPK10, FER, TCEAL4, MAP4K4, SULT1C4, LNX1, IDS, MCC, PPP1R3C, HLTF, PGAP1, CECR2, PFN2, PYGO1, RCN2, TMEM65,
SAMD8, UST, HSPA4L, ENAH, BDNF, SEPTIN2, ARMCX3, ZNF827, ANKRD50, SPATA6, HNRNPA3P6, VGLL4, AADAT, COL27A1, PAFAH1B1, KIF5A, OGA, SV2A, ELAVL2, GUCY1A2, ADAMTS16, ARHGEF9, EGFR, IFT81, IGFBPL1,
PTPRD, CORO2B, FAM171A1, HTATSF1, DCLK1, PLXNB3, ADCY6, BEX1, GPR161, NUCKS1, BCL9, COL1A2, YLPM1, KIF3A, NAP1L3, GRIA3, KIFAP3, CPE, CACNB1, PLXNA2, GRIN2B, ABCG4, GABRB2, GLI3, KMT2A
